microRNA set: NDUFA11
Species: Homo sapiens
Database: miEAA, NPInter mature

microRNAs (6):
hsa-miR-1205, hsa-miR-151a-3p, hsa-miR-151b, hsa-miR-3198, hsa-miR-342-3p, hsa-miR-544a
